Organism: Saccharomyces cerevisiae
Source: YeastEnrichr library GO Cellular Component 2018
Set type: genes annotated to a Gene Ontology cellular component

Genes (12):
TFB6, SSL1, CAK1, CCL1, TFB1, KIN28, TFB3, TFB2, TFB4, SSL2, TFB5, RAD3

Gene list: holo TFIIH complex (GO:0005675)
